Organism: Mus musculus
Source: miEAA, GO Annotations indirect mature

microRNAs (4):
- mmu-miR-136-5p
- mmu-miR-181a-5p
- mmu-miR-466q
- mmu-miR-541-5p

microRNA set: protein K27-linked deubiquitination (GO:1990167)
